Organism: Homo sapiens
Source: Gene Ontology annotations
Aspect: biological process
Evidence codes: IDA direct assay

Genes annotated directly (1):
- SLC22A24 (solute carrier family 22 member 24): involved in, IDA PMID:31553721

GO term: sterol transmembrane transport
The process in which a sterol is transported across a membrane. Sterols are steroids with one or more hydroxyl groups and a hydrocarbon side-chain in the molecule.
Identifier: GO:0035382
Synonyms: sterol membrane transport
Parent terms: is a sterol transport; is a transmembrane transport
